GO term: nucleoside phosphate metabolic process
Species: Xenopus laevis
Database: Gene Ontology annotations
Description: The chemical reactions and pathways involving any phosphorylated nucleoside.
Identifier: GO:0006753
Synonyms: nucleoside phosphate metabolism
Parent terms: is a organophosphate metabolic process; is a nucleobase-containing small molecule metabolic process
Child terms with annotated genes: acyl-CoA metabolic process (38); nucleotide metabolic process (222); nucleoside monophosphate metabolic process (62); nucleoside diphosphate metabolic process (50); purine nucleoside triphosphate metabolic process (92); pyrimidine nucleoside triphosphate metabolic process (24); nucleotide-sugar metabolic process (25); coenzyme A metabolic process (11); nucleoside bisphosphate metabolic process (2); nucleoside phosphate catabolic process (61); nucleoside phosphate biosynthetic process (182)
Aspect: biological process
Evidence codes: IEA electronic annotation

Genes annotated directly: acts upstream of or within, IEA (4):
- kynu.L (kynureninase L homeolog)
- nme2.L (NME/NM23 nucleoside diphosphate kinase 2 L homeolog)
- nme2.S (NME/NM23 nucleoside diphosphate kinase 2 S homeolog)
- nme3.L (NME/NM23 nucleoside diphosphate kinase 3 L homeolog)

Further genes annotated to more specific terms (296):
acaca.S, acly.L, acly.S, acnat1.L, acot2.L, acot2.S, acot8.S, acss1.L, acss1.S, acss2.2.L, acss2.L, ada.S, adcy1.L, adcy3.L, adcy4.L, adcy5.S, adcy6.L, adcy6.S, adcy7.L, adcy8.L, adcy8.S, adcy9.L, adk.S, adsl.L, adss1.L,
adss1.S, adss2.L, afmid.L, ak1.L, ak1.S, ak2.L, ak2.S, ak3.L, ak3.S, ak4.L, ak4.S, aldh1l1.L, aldoa.L, aldoa.S, aldob.L, aldob.S, aldoc.L, ampd1.L, ampd1.S, ampd2.S, ampd3.S, aprt.L, aspdh.S, atic.L, atic.S,
atp5f1a.L, atp5f1a.S, atp5f1b.L, atp5f1b.S, atp5f1c.L, atp5f1c.S, atp5f1d.L, atp5f1d.S, atp5mc2.L, atp5mc2.S, atp5mc3.L, atp5mc3.S, atp5mg.L, atp5pb.L, atp5pb.S, atp5pd.L, atp5pd.S, atp5pf.L, atp5pf.S, atp5po.L, atp5po.S, atp6v1a.L, atp6v1a.S, atp6v1al.L, atp6v1b1.L,
atp6v1b2.L, atp6v1b2.S, baat.S, bpgm.L, bpgm.S, cad.L, cda.L, cda.S, cmpk1.L, cmpk1.S, cmpk2.L, cmpk2.S, cnp.L, cnp.S, coasy.L, ctps1.L, ctps1.S, ctps2.L, dbt.L, dbt.S, dcakd.L, dcakd.S, dck.2.L, dck.L, dctpp1.L,
dguok.L, dhodh.L, dlat.L, dtymk.S, dut.L, dut.S, elovl1.L, elovl1.S, elovl4.S, elovl5.L, elovl5.S, elovl7.L, elovl7.S, eno1.L, eno1.S, eno3.L, eno4.L, extl2.L, fcsk.L, fignl1.L, fitm2.L, flad1.L, foxk2.L, fpgtl.L, g6pd.L,
gapdh.L, gapdh.S, gart.L, gck.L, gfpt2.L, gmds.L, gmds.S, gmppb.L, gmppb.S, gmpr.L, gmpr2.S, gmps.L, gmps.S, gnai3.S, gne.L, gne.S, gnpnat1.L, gpi.L, gpi.S, gtpbp1.S, gucy1a2.S, gucy1b1.S, gucy2c.L, gucy2d.S, guk1.L,
guk1.S, h6pd.L, h6pd.S, haao.L, hddc2.L, hk1.L, hk3.L, hk3.S, hkdc1.L, hkdc1.S, hmgcr.L, hmgcr.S, hmgcs1.L, hmgcs1.S, hprt1.L, hprt1.S, impdh1.L, impdh2.L, impdh2.S, itpa.L, itpa.S, mlycd.S, mpi.L, mpi.S, mthfd1.L,
mvd.L, mvk.L, nadk.L, nadk2.S, nadsyn1.L, nampt.L, nampt.S, naprt.S, naxd.L, naxd.S, nme3.S, nme4.L, nme4.S, nme5.L, nme6.L, nme6.S, nme7.L, nme7.S, nme9.L, nmnat1.L, noct.L, npr1.L, npr1.S, npr2.L, nt5c2.L,
nt5dc4.L, nt5e.L, nt5e.S, nudt16.L, nudt19.L, ogdh.S, paics.2.L, paics.L, paics.S, pank1.L, pank1.S, pank3.S, pank4.S, papss1.L, papss2.S, parp1.L, pde4a.S, pde4b.L, pde4b.S, pde4c.S, pde8a.L, pde8a.S, pdha1.L, pdha1.S, pdhb.L,
pdhb.S, pdhx.L, pdhx.S, pfas.S, pfkm.L, pfkm.S, pfkp.L, pfkp.S, pgam1.L, pgam1.S, pgam2.L, pgam2.S, pgd.L, pgk1.L, pgk1.S, pgls.L, pgls.S, pgm3.L, pklr.L, pklr.S, pkm.L, pkm.S, pmm1.L, pmm1.S, pmm2.L,
pmvk.L, ppat.L, ppat.S, ppcs.L, prps1.L, prps2.L, prps2.S, prpsap1.L, prpsap1.S, qprt.L, ran.L, rbks.L, rfk.L, rfk.S, rpe.S, rpia.L, rrm1.L, samhd1.L, shpk.L, shpk.S, slc25a12.L, slc25a13.L, slc25a13.S, suclg2.L, taldo1.L,
tgds.S, tk2.S, tpi1.L, tpi1.S, tyms.L, uck1.S, uck2.L, uck2.S, uckl1.L, uckl1b.S, ugdh.L, ugdh.S, ugdhl.L, ugp2.L, ugp2.S, umps.L, upp1.L, upp2.L, upp2.S, uxs1.L, uxs1.S
